Atypical Parkinson Disease
Homo sapiens, DisGeNET, all sources

UMLS: C1868596
Class: Disease or Syndrome

Score 0.1 to 0.3 (1):
SNCA

Score below 0.1, mostly text-mined (10):
SYNJ1, ATP13A2, GCH1, DNAJC6, HDAC6, FBXO7, VPS13C, VPS35, PINK1, LRRK2
